Organism: Candida dubliniensis CD36
Source: Gene Ontology annotations
Aspect: molecular function
Evidence codes: IEA electronic annotation

Genes annotated directly: enables, IEA (7):
CD36_35075 CD36_43300 CD36_45570 FPG1 OGG1 RAD10 RAD32

Further genes annotated to more specific terms (2):
- CD36_28600 (uncharacterized protein)
- CD36_28780 (DNA 5'-adenosine monophosphate hydrolase)

GO term: damaged DNA binding
Binding to damaged DNA.
Identifier: GO:0003684
Parent terms: is a DNA binding
Child terms with annotated genes: alkylated DNA binding (1); single-strand break-containing DNA binding (2)
